Organism: Homo sapiens
Source: Harmonizome dataset GeneRIF Biological Term Annotations
Set type: biological term
Association: gene-biological term associations from literature-supported statements describing functions of genes
Measurement: association by literature curation

Genes (22):
ARSA, CSF1R, EIF2B2, EIF2B4, EIF2B5, FA2H, GALC, GBE1, GJC2, HSPD1, LMNB1, MAG, MLC1, MPV17, NCAM1, NDUFV1, POLR3A, POLR3B, POU2F1, SLC6A3, SLC6A4, ST8SIA4

Set: leukodystrophy
